chromosome 15q13.3 microdeletion syndrome
Homo sapiens, DISEASES (Jensen lab), knowledge channel; confidence from 1 to 5

A chromosomal deletion syndrome that is characterized by intellectual dsability, developmental delay, autism spectrum disorder and seizure, has material basis in autosomal dominant inheritance of partial deletion of the long arm of chromosome 15.

Identifier: DOID:0060394
Synonyms: 15q13.3 microdeletion; 15q13.3 microdeletion syndrome; chromosome 15q13.3 deletion syndrome
Parent terms: is a chromosomal deletion syndrome; is a intellectual disability; is a visual epilepsy

Genes annotated directly (1):
- AANAT (aralkylamine N-acetyltransferase): confidence 5, MedlinePlus
